Transcription factor: Nr5a1 (nuclear receptor subfamily 5, group A, member 1)
Species: Mus musculus
Database: TFLink, small- and large-scale evidence

Targets (1411):
Zfyve27, Gdi1, Tanc2, Anxa2, Zfp142, Furin, Cluh, Pias2, Hpgd, Cyp11a1, Hnrnpul1, Lsg1, Shoc2, Cep70, Ppp3cc, Dhx58, Ddx18, Wdr33, Igsf3, Slc39a1, Mlh1, Stk11ip, Apba1, Rassf5, Zeb2,
Ncapd2, Rnf44, Cip2a, Ing2, Ctbp2, Limk1, Atp1b3, Dicer1, Ca2, Prkx, Ano6, Atxn2l, Apbb2, Cdk5rap2, Pnma8b, Poc1a, Gm26566, Tmem242, Zfp994, Ndufaf4, Gtf3c4, Gata4, Setbp1, Sec22b, Slc25a36,
Fam161a, Slc35b1, Spin1, Col8a2, Pabpc4l, Retsat, Dab2ip, Drc8, Csk, Ttll10, Zbtb10, Unc13d, Rpl36a, Tacc3, Oasl1, Dhx35, Sgms1, Slc61a1, Insl3, Dhps, D5Ertd579e, Lrp1, Cdkn2c, Wdhd1, Akr1cl,
Plac8, Cnr1, Abcg2, Nck1, Med15, Bend3, Dennd2c, Lrp12, Hspb2, Jsrp1, Tomm40, Mtch2, Ift172, Wasf2, Map3k9, Gprasp1, Zfp865, Kifc5b, Phf5a, 2010109A12Rik, Osbp, Prkar1b, B3gnt8, Anapc5, Slc25a10,
U2surp, Fkbp2, Zfp946, Tcp11l1, Vps35l, Cbfb, Calm2, Gm10217, Fdx1, Tpgs1, Asap1, Arhgef2, Lgi4, Pus10, Map3k1, Fam120a, Pcmt1, Zmym4, Bhlhe40, Taf1b, Oxsm, Ifitm10, Col6a1, Lrrc71, Dgcr6,
Arhgap42, Mrpl21, Amot, Dnaaf5, Fastk, Slc6a16, Zfp184, Actr5, Lrig2, Igfbp2, Lrfn4, Spats1, Mgat4b, Akr1b7, Esrra, Osbpl2, Sash1, Cfap61, Armc8, Ttc39d, Cab39, Rpl31, Nme5, Nxpe3, Septin12,
Prkd3, Cdyl2, Pcdh18, Otud6b, Rbm15b, Bmpr1a, Trappc2b, Pcdha4, Frmd4a, Pkia, Atrx, Acss1, Krt79, Mtfr1, Garre1, Esco2, Mllt3, Mpzl3, Brpf1, Mindy2, Ciao3, Poli, Cacng3, Sypl1, Pfkfb3,
Nfxl1, Kdm5a, Cox5a, Cutc, Arhgef40, Zfp830, Eif3c, Elovl6, Setd2, Spop, Megf8, Ppm1k, Trdmt1, Kmt2e, Slc16a5, Zfp652, Kif22, Fan1, Pdgfd, Map4, Slc25a12, Vps28, Mrpl3, Nedd4, Coa6,
Nr5a1, Ablim1, Mfap1b, Mrps21, Fzd4, Sftpb, Tesk1, Cryz, Spata17, Slc24a3, Slc52a2, Tatdn1, Nlrp10, Azin1, Ephb2, Gramd1b, Rrn3, Eef2, Fabp3, Jrk, Vma12, H3c1, D630039A03Rik, Elp1, Rps8,
Tmod2, Fis1, Atp5mg, Ythdc1, Mapk4, Or4f54, Smad2, Pan3, Nrn1, Dcun1d1, Hmgb3, Ptpa, Slc22a5, Rrp7a, Lrpprc, Etv4, Qrich1, Palmd, Trappc12, Pbx3, Chd1, Slc4a3, Top3b, Myc, Fbrsl1,
Nsa2, Coxfa4, Hmg20b, Cyp21a1, Ppp2r2d, Lnpep, Dand5, Letm1, Gm5113, Nwd1, Ptger1, Zcchc14, Fmc1, Large1, Uba5, Zbtb24, Cacna1c, Klf13, Ak6, Smim1, Fxyd1, Zfhx2, Kcnb1, Adgrl1, Arhgef10,
Med25, Eef2k, Pdzd7, Mgat5, Slc25a53, Slc38a6, Rcbtb1, Prickle1, Plxnd1, Ankrd13c, Aco2, Ddx59, Zfp646, Zfp933, Aak1, Ccnl1, Prkce, Hadha, Dtx3l, Gpx4, Actr1a, Letmd1, Prkdc, Gns, Nat8f1,
Rbm26, Tex30, Carmil1, Rpl7a, Phf8, Gart, Ttc13, Ddost, Igsf5, Ablim2, Rtn4ip1, Morc4, Cul2, Kpna2, Pou2af3, Grik5, Cenpa, Lmntd1, Dock7, Mims1, Fbxo33, Rhobtb1, Zbtb20, Stard9, Gsta3,
Inpp5a, Prrx1, Nop9, Sirpa, Gpatch2, Ndufa12, Trabd, Sufu, Rarg, Arv1, Ndufc1, Akr1a1, Blcap, Tapt1, Trim41, Pmepa1, Clip1, Tpm3, Rps19bp1, Rapgef4, Eef1b2, Lamtor1, Taf4b, Zfp493, Camta1,
Tctn1, Atoh8, Zfand2b, Whamm, Ttc39a, Mlst8, Zfp383, Oas1c, Gpr180, Sh2b3, Slc25a5, Bzw2, D16Ertd472e, Maea, Tbc1d9b, Rnf217, Plekha7, Lamc2, Gadd45b, Tmem176b, Hspa9, Pfn2, Prss57, Kcnj2, Als2cl,
Tpbg, Mef2c, Ppp2r5c, Tarbp2, Bhlha15, Acin1, Hs6st1, Zfhx3, Znrf1, Col15a1, Ift88, Dab2, Cnot12, Hivep1, Sfpq, Zfp879, Nol7, Pex13, Znfx1, Zbtb25, Galnt17, Sh3bp4, Chchd7, Itch, Fzd10,
Arih1, Srcap, Pdcd4, Cox7c, Pgam1, Ring1, L3hypdh, Med20, AA474408, Ftl1, Islr2, Mthfd2l, Cacnb2, Arid1a, Lars2, Hectd1, Ogfod2, Fkbp5, Fn3k, Sugct, Npm1, Klc4, Ndufb4, Psip1, Kcng4,
Dzip3, Hspa4, Otud7b, Rai14, Tgs1, Prkn, Ep300, Adamts1, Acp1, AI987944, Recql, Dcun1d4, Fam53c, Rita1, Plekha6, Klf7, Ube2f, Cln8, Zfp85, Elmod3, Npepl1, B3galnt2, Itsn1, Gucd1, Ppp5c,
Pm20d1, Cul1, Me3, Npr1, Zfp644, Esf1, Tcf12, Il3ra, Rai2, Hdac5, Dock5, Bcs1l, Eed, Abhd3, Man2c1, Nsfl1c, Drap1, Numbl, Lifr, Alkbh7, Chmp1a, Mfsd2a, Snrnp35, Myo1h, Ddx23,
H2-K1, Luc7l2, Dysf, Gfpt1, Yap1, Pitpnc1, Hras, Pdk4, Mapk1ip1, Gask1a, Ppip5k2, Tbc1d15, Aff1, Entrep1, Tspan9, Mdc1, Rhbdd2, Dnal1, Rnf14, Esr1, Pop5, Rad54l2, Wtap, Inpp5b, Nfat5,
Tmem98, Cmip, Rpl22l1, Qrsl1, Gng8, Timm8b, Lima1, Srsf3, Lasp1, Ssbp2, Slc25a39, Bloc1s2, Rab27a, Them6, Cct5, Rps14, Krcc1, Tle1, Coa8, Clec2d, Pgp, BC051142, Ca7, Taf1a, Dedd,
Dph6, Ndufb9, Sergef, Tnfaip8, Socs2, Tmie, Dennd6b, Gm20517, Set, Ccni, C1qbp, Med22, Atp2a2, Tmem164, Ift52, Mtmr2, Coq9, Prdm16, Ptprr, Gpx8, Nmral1, Dbil5, Hoxb6, Kmt5b, Gm27021,
Snrpd3, Blvrb, Sypl2, Kif16b, Sgo1, Cers5, Sap30bp, Arrdc5, Crnkl1, Casp9, Chn1, Ocel1, Rdh13, Fgf9, Taf9, Anapc7, Kank1, Fiz1, Gtf3c5, Pycr2, Frmd6, Etv1, Rnf220, Krr1, Mef2a,
Trip4, Agk, Pou5f1, Cpd, Camk2g, Ubald1, Ptgr3, Pdik1l, Etf1, Lrch4, Klhdc10, Pdpr, Ube3a, Lrrc24, Tbata, Zfp354a, Mrps28, Pank1, Cplane1, Mia3, Plekhg2, Sertad2, Cyp2u1, Rbbp7, Piga,
Tceanc, Zbtb44, Numb, Zfp9, Gm5475, Homer1, Grwd1, Cep57, Ramp2, Lsm5, Cul4a, Pik3cd, Ywhah, Cacna1h, Gin1, Pmp22, L3mbtl3, Mnat1, Col6a2, Tet2, Mtfr1l, Serinc3, Pkdcc, Prune2, Tmem129,
Atpsckmt, Gls, Ubac1, Ubb, Med13l, Atad2, Pfdn4, Acaa2, Aph1a, Sox9, Bean1, Tmeff1, Pgm5, Tigd3, Faah, Cyp39a1, Polr1g, Riok2, Grb10, Usp14, Pon3, Rdh5, Zfp26, Myef2, Mypop,
Syvn1, Rbpms2, Nsf, Tmem179b, Mrpl30, Mpp3, Dtd2, Nt5c, Zfp746, Crk, S100a10, Rps5, Got1, Yju2, Aldh4a1, Taf6l, Gm49948, Ybx2, Gpr173, Thoc2, Btf3, Ppp4r1, Pabir1, Zrsr2, Efcab7,
Lig4, Armcx5, Ddx54, Zhx2, Cmpk1, Rab35, Vsig10, Akr1b10, Ism1, Ankrd16, Pcid2, Tmem161a, Itgb3bp, Sorbs3, Smc3, Bzw1, Zfp236, Entpd5, Zfp641, Fblim1, Stom, Zfp672, Heph, Topbp1, B3gnt7,
Enho, Nrbp1, Ppp2ca, Adh5, Hbs1l, Pkig, Lrp6, Cmss1, Plk3, Rps23, Gnb1, Map3k8, Hmbs, Fuca2, Naif1, Cep63, Cep131, Rxra, Cnnm4, Tob2, Gipc1, Ttc36, 2810021J22Rik, Oser1, Tdp2,
Rap2a, Mob1a, Pbx1, Ddb2, Dennd1b, Atg10, Zbtb18, Iqsec1, Omd, Rnf20, Ankrd37, Gba2, Cenpu, Nfia, Lmo4, Srm, Hnrnpa0, Ivd, Slc45a4, Gid8, Cyhr1, Cep68, Kif9, Ahsa2, Nadk,
Hoxc10, Meak7, Dcbld2, Wdr18, Il24, Btg3, Tmem120b, Pemt, Ralgds, Tmem217, Abca5, Tmem67, Unkl, Zfp524, Memo1, Wdr13, Exoc3, Sv2b, Acad11, Ccdc77, Taf8, Cntln, Klhl21, Nudt3, Vamp1,
C3, Slbp, H2ac20, Uck1, Mcm4, Wsb2, Nup54, Anapc13, Gpn3, Supt7l, Inha, Zfand5, Cyfip1, Mbd5, Irf8, Eif3g, Cerk, Scn2a, Rps21, Ywhab, Slc4a8, Rb1cc1, C1rb, Cyp19a1, Acadl,
Banf1, Dnajc11, Vps26b, Usp32, Asnsd1, Gm8439, Zbtb11, Atp1b2, Sytl4, Zdhhc23, Actr10, Fhod3, Pomgnt2, Trim16, Zdhhc14, Slc35f6, Gm10941, Kat6a, Slc44a1, Jak1, Tmed2, Suv39h2, Zfp54, Kctd13, Gins1,
Nek4, Dnajb6, Tbxas1, Zranb2, Pym1, Zfp704, Ppih, Sh2b1, Tmem68, Sla, Rxylt1, Mkrn2, Mfap1a, Sipa1l3, Trabd2b, Chd6, Ube2a, Hnrnpl, Ndfip2, Mrpl55, Asf1a, Peak1, Rbbp5, Gng12, Galnt10,
Fhl4, Xpo1, Scp2, Pabpc1, Abhd13, Rnf103, Ubqln1, Arrb2, B9d1, Zfp106, Larp7, Stk3, Nos1, Atp2a3, Bsg, Txndc2, Cd99l2, Pitpnm2, Nr0b1, Dph3, Zfp667, Msi2, Anpep, Lamb2, Fancc,
Zfas1, Sfmbt1, Csnk1g1, Ttk, Arhgap22, Ppara, Mtus1, Osbpl1a, Mc2r, Src, Adcy5, Kif11, Midn, Rapgef2, Slf2, Kcnt1, Lsm11, Mtnap1, Zfp809, Atp5f1b, Fkbp3, Ccnq, Map10, Nr2f2, Slc25a42,
Slc30a7, Pde3a, Slc38a9, Mob4, Cpeb3, Ndufa10, Tfdp1, 2200002D01Rik, Sucla2, Ccne2, Dffb, Aste1, Sos2, Mapkapk3, Atp5pb, Snx19, Kctd14, Zfp143, Fuom, Thbs2, Emc8, Rnf170, Klf4, Sp3, Rpia,
Comt, Dnali1, Zgrf1, Hoxc12, Nup133, Pde4d, Depdc7, Hmg20a, Dnai4, Slc25a27, Extl2, Efr3a, Casq2, Polr2m, Zfp335, Lbp, Stxbp5, Klf3, Katnbl1, Ptp4a1, Fndc7, Snrpa, Rabep2, Ube2v1, Acsl1,
Fance, Zbtb7c, Ppp1r12b, Pik3r3, Larp4b, Ciapin1, Sdhd, Brd2, Homer2, Cyp17a1, Ints10, Plk2, Prex1, Arhgap11a, Zfyve21, Lhx1, Ar, Fbxo32, Nol12, Nelfb, Vps13d, Otulin, Mri1, Cbfa2t3, Kdm2b,
Sulf2, Cox17, Hmgxb4, Pfkp, Zcrb1, Mrpl13, Ergic1, Fus, Casp2, Abi2, Pttg1, Dctn6, Helb, Smarce1, Zdhhc17, Satb2, Mier1, Zfp3, Csdc2, Smim8, Depdc5, Xab2, Rfx2, Myh14, Snip1,
Ccdc9, Fgfr4, Rela, Slc19a2, Ddx31, Cenpn, Ric8b, Atg16l2, Degs1, Fbxl18, Kiaa0100, Mtbp, Mpc1, Csnk1d, Bmp2k, Tmem87b, Zc3h7b, Mcts1, Bcl2l12, Cbfa2t2, Rpp30, Vangl2, Nfe2l1, Pknox1, Nenf,
Itprip, Gatb, Rassf8, Slc11a2, Commd10, Calm1, Slc9a1, Pacrg, Aars1, Rad17, Mrpl1, Sppl2a, Eno1, Paxip1, Cdk15, Qki, Rictor, Nme4, Slc25a25, Rbpj, Rnmt, Ift22, Ube2m, Prkci, Coro1a,
Tm2d1, Ube2e2, Irf3, Crim1, Acap3, Dop1a, Orc4, Snrpg, Mitd1, Ppm1a, Fam53b, Txn1, Zbtb7b, Mfsd11, Shq1, Sh3bp5l, Zyg11b, Fam162a, Arid4a, Ermp1, Fbxo42, Aftph, Chfr, Ppp2r5b, Phyhd1,
Rbm25, Rbm17, Klhdc2, Pomt1, Zfp560, Cers6, Sf3b4, Star, Rps7, Stox2, Rab11fip2, Septin7, Rpl29, Lhb, Mbnl1, Zfp668, Mboat2, Msrb2, Cldn12, Kxd1, Ankrd10, Cyp11b2, Ccn4, Rpl7, Wars2,
Wbp4, Ago2, Brpf3, Ccng2, Uqcc3, Frmd5, Tmem131, Myl12b, Calm3, Fcor, Glis3, Cdc42ep5, Wnt4, Chmp3, Myl12a, Ccnjl, Vgll4, Wdr75, Parp14, Srsf6, Klf16, Armcx2, Cbx2, Ssr2, Tzmp1,
Gtpbp2, Fastkd3, Riok1, Tspan2, Slc4a1ap, Ap1g1, Fndc3a, Psma7, Irs1, Arl15, Vdac2, Ccdc60, Tcf3, Vti1b, Gpr20, Ighmbp2, Glcci1, Hexd, Slc25a28, Cul4b, Kcnh2, Acacb, Adcy4, Spmip7, Nfyb,
Ube2s, Phip, Wnt5b, Plpp7, Prkrip1, Prkar1a, Ech1, Uqcrc1, Lrrfip2, Irgm2, Zfp146, Hipk3, Gsg1l, BC025920, Abraxas2, Tmem43, Cyp4f14, Grm4, Ss18l1, Srsf1, Rnls, Cirsr, Irf9, Tfrc, Klhl18,
Nupr2, Kdm3a, Fosb, Klhl23, Ndufs1, Usp3, Ndufaf5, Eif5, Sptbn4, Osbpl7, Golga3, Hoxb4, Zfp618, Gde1, Rnf7, Rtn2, Macroh2a1, Def8, Cdc42bpa, Fam193a, Elf1, Emc6, Trappc8, Cmc2, Mterf3,
Srebf1, Tmem82, Mtrr, Crls1, Snx15, Pex19, Taok3, Pgbd1, Axin1, Sox7, Shroom3, Mrpl46, Scaf8, Tmem11, Mettl17, Macf1, Cspg5, Smg1, Washc4, Pag1, Ppp2r2a, Lrp11, H4c1, Gps2, Kif7,
Tcf4, Tnip1, Gm2a, Ypel1, Lims1, Clspn, Ccdc57, Pip4k2b, Spcs3, Rbm47, Srsf2, Tmem143, Nat8f4, Slc25a29, Rmnd5a, Nr2f6, Sh3yl1, Axin2, Pcif1, Patz1, Bag5, Gemin7, Gsn, Thrb, Mrps11,
Kif3b, Tanc1, Zbtb2, Alyref2, Cltc, Gabpb1, Wdfy1, Ube2d2a, Soat1, Ppp1r13l, Kif13a, Zfp740, Paox, Pak1, Sephs1, Pate2, Mn1, Kank3, Eif5a, Fbxl5, Tnik, Pex11b, Cyth1, Ccdc80, Nbas,
Gtf2ird1, Cox20, Thra, Amh, Mmp16, Mdn1, Hmgb1, Aar2, Lgr6, Wdsub1, Bmper, Nt5m, Ndufs5, Nmrk1, G3bp2, Golt1b, Grk6, Ccdc8, Son, Timm22, Cfl2, Rgs3, Ctsl, Pygb, Phf14,
Tardbp, Rab28, Rnf6, Trpm7, Cc2d1b, Rps15a, Pusl1, Spink13, Dlst, Zfp639, Gm9925, Eef1d, Txnrd2, Ankrd13a, Tprkb, Prkag2, Eif1ad, Asb16, Abca4, Hsp90ab1, Gas7, Hook3, Frat2, Nr0b2, Aplp2,
Hsd17b12, Gpc4, Edrf1, Arrdc1, Abitram, Aqp7, Syt17, Gstt2, Luc7l, Adat1, Mrpl54, Tppp3, Fkbp8, Ctnna3, Camk2n1, Cd55, Mrps5, Rad51, Qtrt2, H1f3, Foxo4, Prpf4b, Ccdc191, Hsf3, Nfix,
Tmbim1, Tk1, Cdk9, Pyroxd2, Cox8b, Gigyf2, Pde10a, Cfap221, Ccdc88a, Gemin4, Evx1, Med4, Zfp661, Arf6, Tmem176a, Rapgef3, Gorab, Tagln, Amz2, D17H6S53E, Cox8a, Polr3d, Zscan25, Mrpl15, Ndufaf3,
Stt3a, Crat, Sfxn4, Rbm4b, Rgp1, Tmem135, Rock1, Sema4b, Slc35e2, Tor1aip1, Gstp3, Mplkip, Supt20, Jam2, Dact1, Pdcl, Gfm2, Abhd16a, Pola2, Rps17, Pphln1, Pds5a, Gkap1, Lrrk2, Fbxo21,
Capn5, Tut7, Pigb, Atxn7l2, Psme1, Tfap2c, Bin3, Fanci, Mtrf1l, Pepd, Rnf157
